Gene set: NCI-H2106
Species: Homo sapiens
Database: Harmonizome dataset Klijn et al., Nat. Biotechnol., 2015 Cell Line Gene Expression Profiles
Description: disease: large cell neuro- endocrine carcinoma (lung primary) (Cell Line Ontology, CLO_0008050)
Set type: cell line
Association: gene-cell line associations by differential expression of gene across cell lines
Measurement: gene expression by RNA-seq

High expression (1640):
MIR3917, RPGRIP1L, RPL36A-HNRNPH2, ZMYND10, HNRNPH2, NUDT21, TRIM44, ZNF778, CCER2, NBAS, FJX1, ANKEF1, PRR5, CCP110, INTS7, HNRNPA1, WWOX, TMEM17, HEMK2, TMEM164, GABPA, NUDT3, SYNJ1, ZKSCAN2, LOC400099,
ZFP90, FTO, HSBP1, USP37, GET1, MAP7D2, GTPBP1, ARHGEF9, OGFOD1, PHLDB3, ENOX2, MLYCD, NIM1K, CNIH2, NRIP2, ACTR5, CCNB3, TXNDC16, ZFP1, FRMD3, DYNC1LI1, NDUFA6, ZSCAN20, TAF9B, KDM1B,
ATP6V1G2, FMC1, RSPRY1, RASD2, HNRNPK, ZYG11B, PDE6D, TERF2IP, UBR7, PARD6A, LTN1, LOH12CR2, RAVER2, SEMA6C, FAM184B, SPARCL1, VPS35, ADAM11, NHLH1, FAM76A, DYDC2, ERCC4, ABHD10, CFAP206, CFAP57,
RBBP4, MLLT11, LOC100294145, ESPN, NCBP1, AGBL5, SLC8A2, ARL2BP, RRAGD, FAM161B, TMOD2, PPM1L, DDX1, SVIP, LCMT2, FANCC, ARMCX5-GPRASP2, THOC6, PJVK, DAAM1, GPRASP2, HES6, FAM229B, PDXP, SELENOI,
JADE3, UBE2G2, ATP6V0A1, NSG1, NUP133, EFR3B, THAP11, GPR156, PRPS1, CCDC15, SPC25, DLX4, CDKN1B, HMGN2, SMARCC1, URB2, CHAF1B, TUBB3, ATP5PF, EXOC5, DHFR, PPP1R3E, RND2, RNF32-DT, XRCC5,
VASH2, ARMCX3-AS1, SKOR1, GMCL1, CIPC, RHBDL3, CIB2, HSF2, ATL1, ATP6V1A, SCOC, ZNF620, HOMER2, ADGRF3, INKA2, BBS2, PAIP2B, UBR3, CCT8, NUP35, NDUFV3, TSNAX-DISC1, NAPB, TUBB, AASDHPPT,
GTF2H5, ABCA5, PIK3R2, PALS2, LINC01560, STMN1, AK9, TCEANC2, DISC1, ZMYM2, DNAAF8, LOC440028, REEP1, ACYP2, CBX5, RRM1, BPHL, TBC1D24, PAPSS1, PSMD10, LOC100129484, DONSON, ZNF81, PBRM1, SRSF3,
GNG4, LOC100289361, LOC554206, PAXIP1-DT, KIAA1143, LNPK, ARMCX3, HDAC2, SCHIP1, EPCIP-AS1, CORO2A, IQCJ-SCHIP1, SCAMP1, ACVR2B-AS1, DNAAF3, H2BC20P, TTLL1, YWHAG, NUP93, MRPS33, RLIM, CPSF2, THUMPD1, POLDIP3, SOD1,
TMEM97, GPRASP3, ENY2, SERBP1, FGGY, UNC79, NAA30, SAP25, GNRHR, CAMTA1, SCML2, C16orf95, SPEN-AS1, DTNBP1, CCNF, CHKB-DT, GMFB, CERS6, EFCAB7, YWHAQ, GOT2, TUBG1, ZBTB21, DYNLL2, SNN,
NAE1, HNRNPA3, DYNC1I2, SMARCAD1, GTSE1-DT, ATP5PO, KLHL15, CDKAL1, GAREM2, CCNE2, SF3B3, TMEM121B, ENAH, IPO13, ELOB, RTN4RL2, ADAT1, TTC3, PTENP1, KIFAP3, USP1, CFAP20, SHOX2, CASC2, SYNC,
DACT3, FAM8A1, LOC100289092, CABLES2, SANBR, HSDL1, G3BP2, ACLY, LOC100129033, CACFD1, DCAF17, ZCCHC14, EXD2, ZNF189, PTBP1, PAQR4, PADI2, LRP8, HYCC1, SIAH1, LRRC37B, UBA1, MAPDA, GTF3C4, SEPTIN3,
CCZ1B, DENND6A, VAPB, ZNF672, ITGB3BP, LOC143666, SRP9, ICA1L, SATB1, GABARAPL2, GRIN3A, LOC100506207, LOC731605, STX6, MIMS2, DTL, SCRN3, PDPK1, SSR4P1, BLTP3A, AMIGO1, TMTC4, RMI1, ZNF385A, ATP6V0E2,
BCLAF1, DLGAP3, GRK4, DNAL4, PCNA, SYT2, OSCP1, MEX3A, MEAF6, WNK1, U2AF1, DYNLT2B, FAXC, EIF4E3, PIGM, RCOR1, MT-TS1, ATP6V0D1, CNOT1, LDLRAP1, CBY1, PPM1E, ST13, MAPK8IP2, ATP6V0B,
POLA1, LOC100507577, HPCA, NIPAL3, RDH12, RAB26, AP1G1, KATNB1, GOPC, MT1F, PLA2G12A, TCTA, COXFA4, CHRNA3, PHOSPHO2-KLHL23, DYRK1A, H2AZ2, KLHL23, TADA1, CYB5R5, RTN3, WDCP, FANCF, MT-TR, KBTBD3,
ORC3, PDIK1L, ATP5IF1, GART, SIX1, CD44, CYB5R1, ZNF747, TANC2, TSGA13, AGL, WDR7, HP11026, BTF3L4, PHTF2, SCG5, RBBP5, CARHSP1, SH3BGR, CXADR, DHRS7, OBI1, PSMD1, NDRG4, IQCH-AS1,
EFNA3, EPM2A, SMIM11, PARP1, HSPH1, AIRIM, ZSCAN16-AS1, UBN1, DDX6, USP2, SYP, CHN1, IFT70B, TBC1D5, TMX4, DYNLT1, ZNF74, EPB41, VBP1, DOP1A, NUCKS1, TP73, ANKRD46, GNB1, MYO6,
STXBP5L, KAT14, H2BC21, NSMCE1, PDP2, SLC25A5-AS1, CDH24, HACE1, CHRNB2, HSPA2, RAP1GAP, YTHDF2, KIRREL2, SMIM45, UBE2T, PABIR1, DHRS13, VANGL2, CCDC81, ELP1, DBT, SLC25A5, TMEM151B, CENPBD1P, XPO4,
LOC100289098, RPS10-NUDT3, TUBB2B, NDUFA5, RBMX, RBM14-RBM4, APLP1, LOC100506679, C1orf198, ILF2, TSPYL4, PARK7, MPP3, LANCL1, MMGT1, CPSF3, LUZP6, MTPN, PRADC1, MMUT, GFI1, LOC100507670, ATPAF1, EXOSC6, PCNA-AS1,
XRCC6, MAPT, MATR3, TERF2, KLHL8, SACS, NUP58, MAGIX, DEGS1, WASF1, CFAP61, RRP1B, MDH1B, LOC100128361, SLC71A3P, RPS2, USP33, LOC642852, AMN1, KANSL1-AS1, RC3H2, HIKESHI, HNRNPA3P1, CKS1B, KAT7,
FAF1, YIPF6, DPY30, MADD, HEATR3, DHX9, CABP7, TCEANC, CHAC2, DCTPP1, PIGS, UBFD1, DCAF7, C15orf61, TBC1D32, MRPS14, LOC100652972, LMBRD2, C11orf71, HAGH, ETNK1, LANCL2, ILKAP, FNDC5, SKA2,
H3P6, PNMA1, GPR155, HINT3, MIP, HACL2, ZMAT5, CRHR1, PIGW, ZC2HC1C, KIF4B, TPGS2, ZBED5-AS1, ILF3-DT, VTA1, TRIM33, CALM1, GTF2I, RADX, PHKB, DCAKD, CLUL1, LOC100505932, SON, LOC100272217,
TTLL9, CCT4, ZCWPW1, ACYP1, REPS2, UBQLN2, CSNK2A3, HADH, ERI3, MIR658, TRUB1, MTHFD1, HOMEZ, ASF1A, AGPAT3, STK26, VPS50, LRRC74BNL, TMEM266, SLC36A4, LRRC8B, MYLK4, IFT38, TOB1-AS1, MTX2,
RPA2, HNRNPR, ARL3, HSPA12A, AGPS, LAGE3, MAZ, SRSF1, EIF2B3, CMC4, EAF1, DNAH14, ELAPOR2, KCNE2, ZBED8, KSR1, MSH6, CNST, CCNJ, SCAF8, CYCS, MYO15A, GFOD2, ELF2, RBM14,
NT5DC1, MOAP1, SMDT1, MANEAL, KIF1B, FBXO28, HAUS7, FLYWCH2, FAM234B, UBC, CBFB, ENO2, ZNF263, TUBA4A, CACNA2D2, SLC25A53, C14orf93, CTNNBIP1, NUBP2, PPP2R1B, HSD17B10, PHF13, COG4, PELI2, SMC1A,
ACTR6, LDB3, NFIB, CUTA, LYSMD2, NRL, AP4M1, ASTN2, PHF14, CCT3, TIAM1, PPM1D, CASTOR1, PSMF1, SUPT16H, PRR14L, LOC649330, ZDBF2, FERRY3, KATNBL1P6, SHPRH, NAIF1, HNRNPCL1, CFDP1, MAPRE1,
KIDINS220, RTL6, RNF157-AS1, CDK19, ADSS1, POLR3K, LINC01521, CCZ1, TRIM36, H2AC15, SNX12, CDKN2C, KIAA1614, FAM184A, RHCE, RRN3, TIMM17B, SLC25A51, FBXO15, SIRT2, CACNB2, COLEC11, PRMT6, CDH23, WWP2,
AVIL, MT-TW, SNRPE, AP5M1, TTC21B, COQ6, RNF157, H2BC13, SNX32, GPATCH11, TAF2, HERC3, FAM222A, STRA13, BRD7, PEX6, FLVCR1, STAG2, LUC7L2, PRKRA, NSF, SYNE1, PAPOLG, STX12, LOC100653137,
CEP85, TCP1, RBM18, NECAP1, WNT4, LINC01128, INSRR, ENOPH1, NRGN, FBXO5, LINC01144, COPS9, TOP2A, TYW1B, RBFOX2, LOC100129518, SAMTOR, VESTAR, BORCS5, ATG4A, CCT7, ELOA-AS1, TRIM62, PRPF38A, EARS2,
YRDC, ATP11C, PRDX2, CASP8AP2, DCTN5, TRAPPC9, MIS18A, YBX1, NUDT16L1, ZNF233, HTATSF1, TMED8, TCP10L, DCLRE1B, ABCG5, RHOT1, DPY19L2P2, LCMT1, TLCD3B, MAP1LC3B, LOC100506314, CAPRIN1, RNF5P1, ZBTB33, MTCP1,
H2AC17, PPIA, KHK, PNPLA8, KCTD7, NUDT9, PSMD7, SCARNA17, FMR1-AS1, TIGD3, DISP1, ZNF718, IPO8, TSPAN12, HNRNPC, SEH1L, C1orf50, TMEFF1, NFIA, HIRIP3, SLC25A14, ZNF670-ZNF695, SETMAR, ANKRD24, CCDC117,
C1orf74, CHTF8, TYW1, CLTCL1, RSBN1, KPNA5, CFAP263, JPT2, ASPHD1, GNAO1, MACO1, HPF1, PRSS54, RCC2, CCDC28B, SBF2-AS1, RUMY4, SP4, MOB3B, PSIP1, TMPRSS6, UBE2I, GATD3, RAB36, USP10,
CA11, PAGR1, RDX, SHF, XPO1, GLCE, API5, COA6, SNRNP25, ILRUN, BAG5, SPAST, CHCHD3, CEP83-DT, ATP8B2, RNASEH2A, ATP2C1, NDUFA6-DT, VPS26C, GZF1, VCF2, MFAP4, ATMIN, GDF9, RNF138,
KIF3A, ACO2, CAND2, MFSD2A, RANBP1, SEC63, CBX3, WDR47, KLHDC10, TMEM170B, PEX1, MTMR7, ZMYM4, ZNF770, CENPP, H2BC15, NCOA1, GPRASP1, ATP6V0E2-AS1, BIRC6, IGSF9, GK, STAMBP, BMAL1, NR1I3,
TRIM37, SUMO3, TENT4B, SPRTN, BEX3, HIP1, LOC100287808, FARSB, YBEY, ARG2, WDTC1, MTURN, PSME4, TUG1, ABCD3, APPBP2, ZMYM5, TEKT4P2, XRN2, RNGTT, CDKN2D, MIR2110, ZBED8L, ADNP2, ICMT,
TUFT1, CLDND1, SDHC, PJA1, DGCR6, USP9X, RAB3A, C17orf75, RHNO1, RABIF, BRCC3, ZNF674-AS1, KCNH2, ARMCX6, H2AC13, GRID2IP, TCEAL8, VKORC1, NUDT14, PSMG3-AS1, NVL, ABHD5, RBM23, LIN52, MED20,
PAXBP1-AS1, ACOT7, PIN1, NOL9, ACAT2, SMIM8, CSDE1, DDX24, FN3KRP, SLC9A6, RFWD3, HSD17B7, TUBA1A, FOCAD, MARCKSL1, TMEM231, FAM117B, ARMH4, GON7, CDKN1C, INTU, LRBA, DIRAS1, ZNF124, LRRC58,
GPRIN1, RPAP2, PDE6G, LIG3, KLHL7, CHRM4, LOC100506730, MEGF9, RAB11FIP3, DNAJC27-AS1, ICE2, THADA, TRAPPC6A, NDUFB10, MPP2, RMI2, TTLL7, BACH2, MED17, XPR1, SCLY, NONO, SPA17, HMGN5, HOXA-AS3,
KDM5A, ASRGL1, SOCS4, RUMY2, ZNF10, ZNF670, SCAF4, MT-TD, CEP104, DHX57, PAQR3, NPPA, ZNF599, NDUFAB1, SDCCAG8, WDR76, SENP8, DOLPP1, RPS6KA5, AMOTL1, ATXN7L3B, CBS, RCOR2, LOC100507564, TOLLIP-DT,
KHDRBS1, PPIL6, PLAA, CRNKL1, PHF6, CHD4, HNRNPL, GSTA4, WDR82, ERH, KIF21A, FAM171A2, TANGO6, SPTBN4, JAG2, SVBP, COQ7, NFYC-AS1, KDM1A, B4GALT5, NUP153, PKNOX1, VMA12, TRAPPC12, OLA1,
COL9A2, MACROH2A1, XPO7, CFAP410, ATG2B, ZNF821, TSTD2, MT-TG, EIF3C, SINHCAF, RASA4B, PRXL2B, LOC100130219, E2F3, CMIP, NDUFB2-AS1, RRAGB, CAMSAP1, LOC646999, OTUD6B-AS1, PSTPIP1, TOMM40L, NETO2, UBE2D4, ZNF77,
CDS2, RPL36A, MICOS10, LRRIQ3, RNPS1, ATXN10, GPD1L, RALGPS1, TARDBP, GNPAT, FUNDC1, ECHDC1, FOXO3B, MCC, SLC16A1, IQCH, MT-TN, RAD51C, FBXO42, ENTPD5, EXOC3L1, PLCH2, PANK2, MED13, RPS6KL1,
FMR1, ALG6, C9orf163, FAM156A, TXLNG, COQ8A, NAALADL1, SNORA23, SBK1, SEC22C, HMGA1P8, RBPJ, STPG1, DNM1L, USP12, CBFA2T2, ZNF525, PTPRG-AS1, SYNGR1, AK8, LMBR1, H2BC17, ATP1A1-AS1, ZBED4, TIGD7,
SMARCA5, YAE1, CEP170, NT5DC2, SSX2IP, GGPS1, DESI2, LYRM2, ERI2, SNRNP27, SESTD1, ENSA, DNAJC3-DT, PXMP4, LOC100294033, LPCAT3, RASA4, THRA, H2AC11, RPA3, COPG2, H3C10, ZNF41, CISD2, C12orf57,
KLHDC3, AKAP6, LOC100506071, COMMD9, IL17D, MTCL3, JADE1, PHKA1, FCHSD2, RIOK1, MTOR, CCNE1, NEK2, CAMK2A, CKB, C9orf40, HDAC6, ZNF213-AS1, LCORL, TSPAN7, CMC2, FLJ13224, RNA28S5, WASL, TNPO1,
BAZ1A, KBTBD8, RALGAPA1, LRRC47, GNAZ, CTPS2, C9orf72, LOC100288842, DDX11-AS1, POGK, ARL6IP1, PRPH, MCM3AP, NPTXR, METTL9, TRMT2B, PRKDC, CCT6A, PMF1-BGLAP, MMS22L, THAP5, ARL10, KLHL20, TRMT5, CYP2U1,
MSH2, NFATC3, LOC341056, COPS8, SKIDA1, POLR3F, HMGN1, GPD1, SLIT1, TMEM121, TTLL12, URB1-DT, SKP1, RSBN1L, SLBP, DCAF11, CDK5, ZNF669, FOXP3, LYRM9, MSANTD3-TMEFF1, WDHD1, DCTN4, SPIN4, MED14,
IFT52, DRC1, CTCF, CCDC171, RBFOX3, GSTZ1, DNAJC28, ZNF252P, ALMS1, B3GNT1, COCH, MT-TA, DNAI7, AQR, CLCN4, GPR75-ASB3, NBPF3, DGCR6L, MAD2L2, ACTR8, EPHA10, STX1A, PMVK, ZNF658, ZNF695,
CALM2, CEP126, EMID1, NRSN2, VPS45, SUCO, TMCO1, SEC16B, SLC25A33, FUT2BP, METRN, NIPAL2, SNRNP40, NCAPG2, TMEM200B, RAP1GDS1, CDC25A, FAM241A, ANKRD65, NPHP4, SMARCE1, CACYBP, SLC71A1, RNF138P1, SFPQ,
DYM, GLMN, EIF3CL, PPP1CB, SYN1, ZNF436, NAA15, EML5, PHOSPHO2, TMEM151A, RUNDC3A, BRSK2, CYB561D1, LOC100147773, ASB3, IFT25, CCSAP, ZNF644, PPP1R7, TESK2, SYT7, KIAA0232, C16orf86, OST4, NUF2,
SAP18, DNAJC6, RMND5A, MESP1, TXNL4B, MT-TT, SUMO2, PHIP, MEIOB, ELP6, CLTRN, CAMK2B, KLHL11, SMAD5, BRWD1, AK7, SNORA14B, ACTR3B, RIMS3, HBS1L, RAB40B, CACNA1G, FNIP2, PCSK6, CTDSPL2,
LOC100093631, NME7, USP49, GTF3C1, CREB1, IPO9, C6orf52, DPY19L2P3, PRIMPOL, RAB3GAP2, ACE, TEX261, TRAPPC2L, MINDY4, LMF2, MPC1, GDAP2, LOC100507291, PMF1, PIN4, ZNF174, MAGOHB, KIF27, CC2D2B, USP38,
MEGF11, APOOL, THAP7-AS1, SDHAF3, CDCA7L, INPP5J, LOC100507557, RBBP7, CLCC1, AP1AR, ZSWIM5, CFAP20DC, CPE, RAB15, FSD1L, GDAP1, ZNF493, PPM1G, MAP2, H4C5, FSIP1, MPHOSPH8, KLHL2, SUZ12, MBNL3,
N4BP2, TFR2, ZBED11, CCDC40, CDC42BPA, ADAMTS4, FZD3, CAMK2N2, HLCS, ATP6V1G2-DDX39B, SMU1, NDUFB1, TRAPPC11, TLCD5, CTPS1, ISOC1, TUBA1B, CITED1, LINC00235, UQCR10, DEK, TAF11, NKAIN1, ZNF554, GKAP1,
ZHX1, VWA5B2, TRPM2, FUBP1, LINC01547, MIER3, CLCN5, VPS26B, PRR19, HAP1, RIMKLA, BEND3, ADAM22, QSER1, PEX12, STMP1, TPD52, ARMC1, SOCS7, TLCD4, LOC100129148, SPATA2L, MKLN1, KIAA0513, USP11,
POT1, BLMH, TMEM198, NEBL, ZFP14, ZNF616, RO60, TMEM38B, IMMP1L, CDC6, TMEM183A, RBMX2, STAU1, AKIRIN2, NTHL1, VPS37D, MGAT3, CAVIN4, NDUFB11, CRACD, SATL1, MCM3AP-AS1, IFT140, HIPK1, NDUFB2,
GID8, HNRNPU, GAMT, APOO, INMT-MINDY4, RAB3IP, ST7L, ATF2, MCAT, GFPT1, CELF3, LOC100506379, BROX, COX4I1, NEK1, EED, DDX19A, PET117, RNF5, RIBC1, POLR3H, PRKAG2, HSPA4L, USP5, ACP1,
KIAA1328, BBOF1, SLC17A7, STAU2, LIN9, NSL1, MRFAP1, ZNF823, DTYMK, LIPA, PDE4C, EIF2B2, ZNF271P, PUS3, NUP160, MED29, NBPF1, ZNF286A, FIG4, TAF1A-AS1, FH, PAAF1, RDH14, RUMY1, TOMM20,
DAXX, PPM1A, KLHL12, CFAP210, MAPRE3, SS18L1, FOXD2-AS1, ATP1A1, DDHD1, LOC100129534, MON1A, DNAJA1, UQCRC2, B3GALT6, KCNIP2, MICAL2, MKS1, EIF1B, TRAF3IP2-AS1, MATCAP2, GCFC2, ZNHIT3, RHBDD1, LOXL3, RELL1,
FBXL16, RHPN1-AS1, PRO0611, GSE1, AKAP3, RAB2B, SLX4IP, RBM4, PKIB, GLRX5, PRUNE1, ATAD2B, PER3, MTFR1L, BABAM2-AS1, TRMT61B, ATXN7L1, NUDCD1, NT5C1B-RDH14, HNRNPH3, ZNF726, SAMD14, NLK, TRMT6, IRAK1BP1,
ZNF771, KHDRBS3, SFMBT1, PTK7, ZNF774, TMEM169, PIGX, GINS2, H3-3A, MOB4, MMEL1, RAD23B, TBCE, PI4KA, EPRS1, SRPK3, GLYR1, CDH3, LCLAT1, FAM167A, CKAP2, NMRK1, PPP4R3A, MRPS6, HCFC1R1,
EIF4ENIF1, PHAF1, PAK1, FBXL22, TATDN3, FLJ22184, SLC9B1, CFAP298, MRPL18, LOC100127974, PDZD4, KCNAB3, ELOA, S100PBP, ZNF483, NEK10, CGGBP1, PGF, THOC3, GPC2, MARCHF3, PITHD1, LINC00526, OIP5-AS1, TMCC2,
MRPS34, ZNF510, MBLAC1, TGFBR1, DDB1, EPM2AIP1, C10orf143, LOC81691, C2orf81, TTC23L, ANKRD54, C18orf32, CEP85L, TPSG1, TRIM9, TSC2, PTK2, CCDC30, PPP5D1P, CAPN7, CENPW, LOC728752, ANGEL2, HMGB1, MPC2,
ZNF227, UST, C11orf58, B4GALNT3, SCAMP5, SIPA1L2, ALG13, IFT70A, CIAPIN1, RAMAC, ZNF252P-AS1, BTG2, SLC25A27, H4C8, CNFN, FBXO3, RSPH1, DDX39B, LOC100287497, BCKDHB, SLC30A9, CHD5, CEP97, CCDC121, CYLD,
ITFG2, GEMIN8P4, MIR3654, ARHGAP33, ADCY10, TMEM59L, MDN1, MIR600, PHC2, MED28, MT-TH, TMEM63B, SLC46A3, PPP1R10, ZBTB18, GRIN2C, ATP1B1, ZNF420, ZNF253, MAD2L1, CUL4A, DUSP19, SMC2, ABHD17B, NUDT1,
CACNA1A, TRIQK, CLTC, HACD3, SCARB2, CDH26, TBCD, DLK2, STMN3, FEM1B, DYNC1H1, NIPSNAP3A, MTMR1, C8orf44-SGK3, RPL23AP53, KBTBD6, MAPK8IP1, EXO5, ZNF85, TMEM60, ZNRF2, UBE2F-SCLY, TBC1D10B, DUT, COA1,
C22orf39, TIMCC, MYBL2, AREL1, BRD3OS, SPOP, DLL4, MAMSTR, CDCP2, UBE2K, MSH3, C11orf65, WTAP, GNRHR2, HNRNPD
